PMC5109294-celldisc201641-s6.xls-Down 0 67P 0 05-ID
Homo sapiens, Enrichr library Rummagene signatures

Study: PMC5109294
Set type: gene sets mined from supplementary tables of open-access papers
Resource: https://rummagene.com/

Labelled down (258):
CC2D2B, INPP4B, SLC44A3, PIK3IP1, RAB27B, AGR2, PCDHGB8P, PCLO, RPGRIP1, FLRT2, RAB3B, PPARG, THBS1, NOSTRIN, ZSCAN4, ATP1B1, MBNL2, SFXN5, IYD, MAP2, JAK2, RIPOR2, LHX9, CDK17, RGS2,
ZFHX2, TYRP1, RLN1, ZNF880, GASK1B, CYRIA, SOD3, STON2, NLRP4, ZNF729, RAMP1, MANEA, HOXB5, TMEM144, AKR1C4, TNFRSF21, B3GNT6, EXPH5, CDKN2B, USP43, EDA, KLHL1, NUTM2D, GPR137C, IFIT2,
RHOU, TRPM3, BST2, RFPL4A, ASZ1, ARID5B, RLN2, CLMN, ARHGAP29, ZNF107, DACH1, DNAH8, FZD4, BASP1, SAMD5, ST8SIA1, GRIA3, MAF, JDP2, GNAO1, TNIK, WNK3, GAB3, BIRC3, UTRN,
GPC6, MAGEA10, ARL4A, ATP8A1, KLF8, ID1, GPR158, FAM135A, MAGEA6, FOS, PTGFR, CAP2, RAI2, NUTM2G, ZIC2, LTN1, SLC6A19, AGMAT, LUZP2, SEC31B, CNTN3, DNASE2B, FGFRL1, HS6ST2, NCAM1,
PCDHB8, ID2, ABCC6, IFI44, DSEL, NUTM2B, PCDHB13, THSD4, SLITRK3, SEMA3C, ZNF208, SNAP91, AKR1C2, KRTAP5-2, ADAMTS1, UNC80, NFIB, EPHA6, ATP11A, CDH18, MYH7B, CLDN11, RANBP2, TNFSF15, VPS13A,
MATN2, P2RX2, ARG2, MAGEA11, MAGEA3, GCNT2, EPHB1, CYREN, ZDHHC14, CD177, CP, CYP4B1, NUTM2E, SLC25A18, PDE10A, ADAMTS5, BRDT, NRXN1, AHNAK, S100A10, CYP39A1, CALD1, KRTAP5-10, CMAS, BCAS1,
CELF5, SRGAP3, RFPL4AL1, THBD, CDKN2A, AKR1C1, SDK2, DENND1B, ZNF99, JAG1, PCSK5, MYCBP2, NUTM2F, MAGEA9B, EFNB2, NUTM2A, GNAI1, ZNF91, MAGEA9, HSPB8, COLEC12, KIF5C, MAN1A1, KRTAP5-7, PLEKHH1,
CD274, ID3, DAB1, SPON2, RFPL2, SEMA6D, PCDHB14, MAGEA8, IGF2R, BMP6, PLD1, SLC30A4, LIPH, UBE2QL1, PCDH15, TMEM140, RFPL3, SPDYE4, MB21D2, PCDHGA4, SYT2, OSR2, GCLC, CSMD1, ENDOD1,
AKR1C3, TTR, RNF144B, ZC3H12A, KNG1, SHC4, AGBL3, CAPN5, PDLIM5, SI, ARHGAP6, QSOX1, PRR15L, RFPL1, MAGEA4, TENM2, LCP1, IFIT1B, PLA2G4E, SLC22A23, AZGP1, SLC4A4, NRG3, HERC3, PTCH1,
IL1R1, CAB39L, RND3, LCN2, FIGN, MYO7A, ACER3, TNFRSF12A, SLC9A7, PKIA, DAPK1, MID1, IFIT1, VIPR2, DOCK10, SRPX2, PYROXD2, MAPK10, RDH12, APCDD1, SUSD2, SYDE2, FRAS1, DSC1, RET,
SERPINI1, UBE2E3, COLQ, FAT1, PCDHGA5, KCNMA1, PCDHGB2, BCHE
